short-chain fatty acid biosynthetic process
Gallus gallus, Gene Ontology annotations

The chemical reactions and pathways resulting in the formation of a short-chain fatty acid. A short-chain fatty acid has an aliphatic tail containing fewer than 6 carbons.

Identifier: GO:0051790
Synonyms: short chain fatty acid biosynthesis; short chain fatty acid biosynthetic process; short-chain fatty acid anabolism; short-chain fatty acid biosynthesis; short-chain fatty acid formation; short-chain fatty acid synthesis
Parent terms: is a fatty acid biosynthetic process; is a short-chain fatty acid metabolic process
Aspect: biological process
Evidence codes: IEA electronic annotation

Genes annotated directly (1):
- OXSM (3-oxoacyl-ACP synthase, mitochondrial): involved in, IEA
